Organism: Homo sapiens
Source: miEAA, GO Annotations indirect mature

microRNAs (25):
hsa-miR-10a-5p, hsa-miR-10b-5p, hsa-miR-122-5p, hsa-miR-124-3p, hsa-miR-143-5p, hsa-miR-218-5p, hsa-miR-296-3p, hsa-miR-3135b, hsa-miR-324-3p, hsa-miR-339-5p, hsa-miR-3620-3p, hsa-miR-3652, hsa-miR-4430, hsa-miR-4493, hsa-miR-455-3p, hsa-miR-500b-3p, hsa-miR-504-3p, hsa-miR-5582-5p, hsa-miR-605-3p, hsa-miR-6126, hsa-miR-6770-5p, hsa-miR-6773-3p, hsa-miR-6879-3p, hsa-miR-92a-3p, hsa-miR-93-5p

microRNA set: antigen processing and presentation of exogenous peptide antigen via MHC class Ib (GO:0002477)
